chromosome/plasmid maintenance: abnormal (part 2 of 4)
Saccharomyces cerevisiae S288C, Saccharomyces Genome Database phenotype annotations

The stable maintenance of chromosomes or plasmids.

Child terms with annotated genes: chromosome/plasmid maintenance: abnormal (sodium chloride) (1); chromosome/plasmid maintenance: abnormal (mitomycin C) (1); chromosome/plasmid maintenance: abnormal (nocodazole) (1); chromosome/plasmid maintenance: abnormal (cincreasin) (3); chromosome/plasmid maintenance: abnormal (2-dimethylaminoethyl chloride hydrochloride) (1); chromosome/plasmid maintenance: abnormal (3-(ethoxycarbonyl)psoralen) (1); chromosome/plasmid maintenance: abnormal (mechlorethamine) (1); chromosome/plasmid maintenance: abnormal (methoxsalen) (1); chromosome/plasmid maintenance: abnormal (hydroquinone) (2)

Genes whose perturbation gives this phenotype, continued:
- GIM4: null, homozygous diploid, diploid bimater (BiM) assay, increased frequency of mitotic chromosome loss PMID:16157669
- GIM5: null, homozygous diploid, loss of heterozygosity at the MET15 and SAM2 loci increased 6-20 fold, but not changed at MAT PMID:18562670
- GLN4: reduction of function, systematic mutation set, gross-chromosomal rearrangement (GCR) assay, indicative of chromosome instability (CIN); metascore strong (single hit) PMID:21552543
- GLY1 (threonine aldolase GLY1): null, homozygous diploid, loss of heterozygosity at the MET15 locus increased 20 fold or greater, at MAT increased 2-6 fold, b PMID:18562670
- GPN2: conditional, large-scale survey, a-like faker (ALF) assay | semi-permissive temperature, indicative of chromosome instability (CIN); metascore strong (multiple hit) PMID:21552543; conditional, classical genetics, increased chromosome loss PMID:23267056
- GPN3: conditional, classical genetics, increased chromosome loss PMID:23267056
- GSH1: null, classical genetics, increased chromosome XII instability; 5% of DNA with DNA breaks PMID:24333410
- GUT2: null, large-scale survey, originless fragment maintenance (Ofm) phenotype PMID:21151954
- GYP1: null, large-scale survey, originless fragment maintenance (Ofm) phenotype PMID:21151954
- HCH1: null, large-scale survey, originless fragment maintenance (Ofm) phenotype PMID:21151954
- HCM1: null, homozygous diploid, diploid bimater (BiM) assay, increased frequency of mitotic chromosome loss PMID:16157669; null, classical genetics, a-like faker (ALF) assay, indicative of chromosome instability (CIN); high confidence set; 2- to 80-fold increase relative to  PMID:17360454; null, homozygous diploid, diploid bimater (BiM) assay, indicative of chromosome instability (CIN); high confidence set; 4-fold increase over wildtype PMID:17360454; 1 more
- HHF1 (histone H4): null, classical genetics, a-like faker (ALF) assay, indicative of chromosome instability (CIN); high confidence set; 2- to 80-fold increase relative to  PMID:17360454; null, homozygous diploid, diploid bimater (BiM) assay, indicative of chromosome instability (CIN); high confidence set; 4-fold increase over wildtype PMID:17360454
- HMO1: null, classical genetics, increased rate of plasmid loss PMID:8969238
- HRQ1 (ATP-dependent 3'-5' DNA helicase): null, classical genetics, increased rate of gross-chromosomal rearrangements PMID:24440721; reduction of function, classical genetics, increased rate of gross-chromosomal rearrangements PMID:24440721
- HST3: null, classical genetics, a-like faker (ALF) assay, indicative of chromosome instability (CIN); high confidence set; 2- to 80-fold increase relative to  PMID:17360454; null, homozygous diploid, diploid bimater (BiM) assay, indicative of chromosome instability (CIN); high confidence set; >= 5-fold increase over wildtype PMID:17360454; null, large-scale survey, originless fragment maintenance (Ofm) phenotype PMID:21151954
- HTZ1: null, homozygous diploid, diploid bimater (BiM) assay, increased frequency of mitotic chromosome loss PMID:16157669
- HUR1: null, homozygous diploid, loss of heterozygosity at the MET15 and SAM2 loci increased 6-20 fold, but not changed at MAT PMID:18562670
- ICE2: null, homozygous diploid, loss of heterozygosity at the MET15 and SAM2 loci increased 20-fold or greater, but not changed at M PMID:18562670
- IDH1: null, large-scale survey, originless fragment maintenance (Ofm) phenotype PMID:21151954
- IDH2: null, large-scale survey, originless fragment maintenance (Ofm) phenotype PMID:21151954
- IDI1 (isopentenyl-diphosphate delta-isomerase IDI1): conditional, large-scale survey, a-like faker (ALF) assay | semi-permissive temperature, indicative of chromosome instability (CIN); metascore not determined PMID:21552543
- IES3: null, homozygous diploid, loss of heterozygosity at the MET15 locus increased 2-6 fold, but not changed at MAT or SAM2 loci PMID:18562670
- IME4: null, systematic mutation set, hyper-amplification of rDNA PMID:23593017
- IML3: null, homozygous diploid, diploid bimater (BiM) assay, increased frequency of mitotic chromosome loss PMID:16157669; null, classical genetics, a-like faker (ALF) assay, indicative of chromosome instability (CIN); high confidence set; 2- to 80-fold increase relative to  PMID:17360454; null, homozygous diploid, diploid bimater (BiM) assay, indicative of chromosome instability (CIN); high confidence set; >= 5-fold increase over wildtype PMID:17360454
- INN1: conditional, classical genetics, a-like faker (ALF) assay | elevated temperature (30 °C - 37 , indicative of chromosome instability (CIN) PMID:18439903; conditional, homozygous diploid, diploid bimater (BiM) assay | elevated temperature (37°C), indicative of chromosome instability (CIN) PMID:18439903
- IOC2: null, large-scale survey, originless fragment maintenance (Ofm) phenotype PMID:21151954
- IPI1: reduction of function, systematic mutation set, gross-chromosomal rearrangement (GCR) assay, indicative of chromosome instability (CIN); metascore weak (single hit) PMID:21552543; conditional, classical genetics, semi-permissive temperature (33°C), plasmid is lost due to DNA replication initiation defect PMID:22421151
- IPI3: conditional, classical genetics, semi-permissive temperature (32°C), plasmid is lost due to DNA replication initiation defect PMID:22421151
- IPL1: reduction of function, systematic mutation set, gross-chromosomal rearrangement (GCR) assay, indicative of chromosome instability (CIN); metascore strong (multiple hit) PMID:21552543
- IRA2: null, homozygous diploid, loss of heterozygosity at the SAM2 locus increased 6-20 fold, at MET15 increased 2-6 fold, but not c PMID:18562670
- IRC14: null, large-scale survey, originless fragment maintenance (Ofm) phenotype PMID:21151954
- IRC15: null, homozygous diploid, diploid bimater (BiM) assay, increased frequency of mitotic chromosome loss PMID:16157669; null, classical genetics, a-like faker (ALF) assay, indicative of chromosome instability (CIN); high confidence set; 2- to 80-fold increase relative to  PMID:17360454
- ISA1: null, homozygous diploid, diploid bimater (BiM) assay, increased frequency of mitotic chromosome loss PMID:16157669
- ISA2: null, classical genetics, a-like faker (ALF) assay, indicative of chromosome instability (CIN); high confidence set; 2- to 80-fold increase relative to  PMID:17360454; null, homozygous diploid, diploid bimater (BiM) assay, indicative of chromosome instability (CIN); high confidence set; 3-fold increase over wildtype PMID:17360454
- ISD11: reduction of function, systematic mutation set, gross-chromosomal rearrangement (GCR) assay, indicative of chromosome instability (CIN); metascore weak (single hit) PMID:21552543
- ISW1: null, large-scale survey, originless fragment maintenance (Ofm) phenotype PMID:21151954
- KAR3: null, classical genetics, a-like faker (ALF) assay, indicative of chromosome instability (CIN); high confidence set; 2- to 80-fold increase relative to  PMID:17360454
- KCS1: null, homozygous diploid, diploid bimater (BiM) assay, increased frequency of mitotic chromosome loss PMID:16157669
- KEG1: conditional, classical genetics, a-like faker (ALF) assay | elevated temperature (30 °C - 37 , indicative of chromosome instability (CIN) PMID:18439903; conditional, homozygous diploid, diploid bimater (BiM) assay | elevated temperature (37°C), indicative of chromosome instability (CIN) PMID:18439903
- KIP1: null, classical genetics, missegregation of 2 micron plasmid PMID:19364922; null, classical genetics, establishment of sister reporter plasmid cohesion in compromised in a higher proportion of mutant ce PMID:28004422
- KRE28: null, classical genetics, a-like faker (ALF) assay, indicative of chromosome instability (CIN); high confidence set; 2- to 80-fold increase relative to  PMID:17360454; null, homozygous diploid, diploid bimater (BiM) assay, indicative of chromosome instability (CIN); high confidence set; 4-fold increase over wildtype PMID:17360454
- KRE5: conditional, classical genetics, gross-chromosomal rearrangement (GCR) assay | semi-permissiv, indicative of chromosome instability (CIN); metascore not determined PMID:21552543
- LGE1: null, homozygous diploid, diploid bimater (BiM) assay, increased frequency of mitotic chromosome loss PMID:16157669; null, classical genetics, a-like faker (ALF) assay, indicative of chromosome instability (CIN); high confidence set; 2- to 80-fold increase relative to  PMID:17360454; null, homozygous diploid, diploid bimater (BiM) assay, indicative of chromosome instability (CIN); high confidence set; 2-fold increase over wildtype PMID:17360454
- LOH1: null, homozygous diploid, loss of heterozygosity at the MET15 locus increased 20-fold or greater, but not changed at MAT or SA PMID:18562670
- LRS4: null, homozygous diploid, loss of heterozygosity at the MET15 locus increased 20-fold or greater, at SAM2 increased 6-20 fold, PMID:18562670
- LSM1: null, homozygous diploid, diploid bimater (BiM) assay, increased frequency of mitotic chromosome loss PMID:16157669; null, large-scale survey, originless fragment maintenance (Ofm) phenotype PMID:21151954
- LSM6: null, homozygous diploid, diploid bimater (BiM) assay, increased frequency of mitotic chromosome loss PMID:16157669; null, homozygous diploid, diploid bimater (BiM) assay, indicative of chromosome instability (CIN); high confidence set; 2-fold increase over wildtype PMID:17360454
- MAD1: null, homozygous diploid, diploid bimater (BiM) assay, indicative of chromosome instability (CIN); high confidence set; >= 5-fold increase over wildtype PMID:17360454
- MAD2: null, homozygous diploid, diploid bimater (BiM) assay, indicative of chromosome instability (CIN); high confidence set; 3-fold increase over wildtype PMID:17360454; null, large-scale survey, originless fragment maintenance (Ofm) phenotype PMID:21151954
- MAD3: null, large-scale survey, originless fragment maintenance (Ofm) phenotype PMID:21151954
- MAS1: conditional, large-scale survey, gross-chromosomal rearrangement (GCR) assay | semi-permissiv, indicative of chromosome instability (CIN); metascore not determined PMID:21552543
- MCD1: conditional, classical genetics, permissive temperature (25°C), increase in minichromosome instability PMID:9491073; conditional, large-scale survey, a-like faker (ALF) assay | semi-permissive temperature, indicative of chromosome instability (CIN); metascore strong (multiple hit) PMID:21552543
- MCM1 (transcription factor MCM1): conditional, classical genetics, semi-permissive temperature (30°C), ARS-specific minichromosome maintenance defect; 50% loss/generation for ARS1, compared to 10% for AR PMID:1421579
- MCM10: conditional, large-scale survey, a-like faker (ALF) assay | semi-permissive temperature, indicative of chromosome instability (CIN); metascore strong (multiple hit) PMID:21552543; conditional, large-scale survey, gross-chromosomal rearrangement (GCR) assay | semi-permissiv, indicative of chromosome instability (CIN); metascore strong (multiple hit) PMID:21552543
- MCM16: null, homozygous diploid, diploid bimater (BiM) assay, increased frequency of mitotic chromosome loss PMID:16157669; null, classical genetics, a-like faker (ALF) assay, indicative of chromosome instability (CIN); high confidence set; 2- to 80-fold increase relative to  PMID:17360454; null, homozygous diploid, diploid bimater (BiM) assay, indicative of chromosome instability (CIN); high confidence set; 4-fold increase over wildtype PMID:17360454
- MCM2: reduction of function, systematic mutation set, gross-chromosomal rearrangement (GCR) assay, indicative of chromosome instability (CIN); metascore strong (multiple hit) PMID:21552543
- MCM21: null, homozygous diploid, diploid bimater (BiM) assay, increased frequency of mitotic chromosome loss PMID:16157669; null, classical genetics, a-like faker (ALF) assay, indicative of chromosome instability (CIN); high confidence set; 2- to 80-fold increase relative to  PMID:17360454; null, homozygous diploid, diploid bimater (BiM) assay, indicative of chromosome instability (CIN); high confidence set; >= 5-fold increase over wildtype PMID:17360454; 1 more
- MCM22: null, homozygous diploid, diploid bimater (BiM) assay, increased frequency of mitotic chromosome loss PMID:16157669; null, classical genetics, a-like faker (ALF) assay, indicative of chromosome instability (CIN); high confidence set; 2- to 80-fold increase relative to  PMID:17360454; null, homozygous diploid, diploid bimater (BiM) assay, indicative of chromosome instability (CIN); high confidence set; 4-fold increase over wildtype PMID:17360454
- MCM4: conditional, large-scale survey, a-like faker (ALF) assay | semi-permissive temperature, indicative of chromosome instability (CIN); metascore not determined PMID:21552543
- MCM5 (MCM DNA helicase complex subunit MCM5): reduction of function, classical genetics, repressed by introducing 8 ARS sites to the mini-chromosome PMID:18660534; conditional, large-scale survey, gross-chromosomal rearrangement (GCR) assay | semi-permissiv, indicative of chromosome instability (CIN); metascore strong (multiple hit) PMID:21552543
- MCM6: conditional, large-scale survey, a-like faker (ALF) assay | semi-permissive temperature, indicative of chromosome instability (CIN); metascore not determined PMID:21552543
- MCR1: null, large-scale survey, originless fragment maintenance (Ofm) phenotype PMID:21151954
- MDM12: null, homozygous diploid, diploid bimater (BiM) assay, increased frequency of mitotic chromosome loss PMID:16157669
- MEC3: null, classical genetics, Gross chromosomal rearrangements increased 54-fold relative to wild type PMID:11239397; null, classical genetics, a-like faker (ALF) assay, indicative of chromosome instability (CIN); high confidence set; 2- to 80-fold increase relative to  PMID:17360454; null, homozygous diploid, diploid bimater (BiM) assay, indicative of chromosome instability (CIN); high confidence set; 3-fold increase over wildtype PMID:17360454
- MED6: reduction of function, systematic mutation set, gross-chromosomal rearrangement (GCR) assay, indicative of chromosome instability (CIN); metascore weak (single hit) PMID:21552543
- MFT1: null, classical genetics, a-like faker (ALF) assay, indicative of chromosome instability (CIN); high confidence set; 2- to 80-fold increase relative to  PMID:17360454
- MID1: null, large-scale survey, originless fragment maintenance (Ofm) phenotype PMID:21151954
- MIF2: conditional, classical genetics, semi-permissive temperature (32°C), elevates the frequency of chromosome VII loss in a disomic strain; 1000-fold PMID:8408221; overexpression, classical genetics, overexpression of the full length gene elevates frequency of chromosome VII loss in a disomic strain PMID:8408221; conditional, homozygous diploid, semi-permissive temperature (34°C), elevates the frequency of chromosome V loss in a disomic strain; 18-fold PMID:8408221; 3 more
- MMS1: null, classical genetics, a-like faker (ALF) assay, indicative of chromosome instability (CIN); high confidence set; 2- to 80-fold increase relative to  PMID:17360454; null, homozygous diploid, diploid bimater (BiM) assay, indicative of chromosome instability (CIN); high confidence set; >= 5-fold increase over wildtype PMID:17360454; null, homozygous diploid, loss of heterozygosity at the SAM2 locus increased 20-fold or greater, at MET15 increased 6-20 fold, PMID:18562670
- MMS22: null, classical genetics, a-like faker (ALF) assay, indicative of chromosome instability (CIN); high confidence set; 2- to 80-fold increase relative to  PMID:17360454; null, homozygous diploid, diploid bimater (BiM) assay, indicative of chromosome instability (CIN); high confidence set; 3-fold increase over wildtype PMID:17360454; null, systematic mutation set, hyper-amplification of rDNA PMID:23593017
- MMS4: null, classical genetics, increased rate of gross-chromosomal rearrangement (GCR), indicative of genome instability; 169-fold  PMID:15184655; null, classical genetics, a-like faker (ALF) assay, indicative of chromosome instability (CIN); high confidence set; 2- to 80-fold increase relative to  PMID:17360454; null, homozygous diploid, diploid bimater (BiM) assay, indicative of chromosome instability (CIN); high confidence set; 4-fold increase over wildtype PMID:17360454
- MPS1: conditional, large-scale survey, a-like faker (ALF) assay | semi-permissive temperature, indicative of chromosome instability (CIN); metascore weak (multiple hit) PMID:21552543; conditional, homozygous diploid, permissive temperature (25°C), frequency of chromosome loss increased by 1,000‐ to 2,000‐fold per cell division indicative of a chr PMID:32307893
- MRC1: null, homozygous diploid, diploid bimater (BiM) assay, increased frequency of mitotic chromosome loss PMID:16157669; null, classical genetics, a-like faker (ALF) assay, indicative of chromosome instability (CIN); high confidence set; 2- to 80-fold increase relative to  PMID:17360454; null, homozygous diploid, diploid bimater (BiM) assay, indicative of chromosome instability (CIN); high confidence set; 4-fold increase over wildtype PMID:17360454
- MRE11: null, classical genetics, a-like faker (ALF) assay, indicative of chromosome instability (CIN); high confidence set; 2- to 80-fold increase relative to  PMID:17360454; null, classical genetics, gross chromosomal rearrangements increased by at least 10-fold relative to wildtype PMID:17696614; null, classical genetics, defective telomere localization to the nuclear periphery; during S phase but not during G1 phase PMID:19001125
- MRPL17: null, homozygous diploid, diploid bimater (BiM) assay, increased frequency of mitotic chromosome loss PMID:16157669
- MRPL27: null, homozygous diploid, loss of heterozygosity at the SAM2 locus increased 20-fold or greater, at MET15 increased 6-20 fold, PMID:18562670
- MSF1: null, homozygous diploid, loss of heterozygosity at the MET15 locus increased 2-6 fold, but not changed at MAT or SAM2 loci PMID:18562670
- MSI1: null, homozygous diploid, loss of heterozygosity at the MET15 locus increased 6-20 fold, but not changed at MAT or SAM2 loci PMID:18562670
- MSS4: conditional, large-scale survey, gross-chromosomal rearrangement (GCR) assay | semi-permissiv, indicative of chromosome instability (CIN); metascore not determined PMID:21552543
- MTC1: null, large-scale survey, originless fragment maintenance (Ofm) phenotype PMID:21151954
- MTH1: null, large-scale survey, originless fragment maintenance (Ofm) phenotype PMID:21151954
- MUS81: null, classical genetics, a-like faker (ALF) assay, indicative of chromosome instability (CIN); high confidence set; 2- to 80-fold increase relative to  PMID:17360454; null, homozygous diploid, diploid bimater (BiM) assay, indicative of chromosome instability (CIN); high confidence set; 4-fold increase over wildtype PMID:17360454
- NAB3: conditional, large-scale survey, gross-chromosomal rearrangement (GCR) assay | semi-permissiv, indicative of chromosome instability (CIN); metascore not determined PMID:21552543
- NAT3 (peptide alpha-N-acetyltransferase complex B subunit NAT3): null, homozygous diploid, diploid bimater (BiM) assay, increased frequency of mitotic chromosome loss PMID:16157669
- NBP1: conditional, large-scale survey, gross-chromosomal rearrangement (GCR) assay | semi-permissiv, indicative of chromosome instability (CIN); metascore not determined PMID:21552543
- NDC80 (kinetochore-associated Ndc80 complex subunit NDC80): unspecified, classical genetics, a-like faker (ALF) assay, rate of chromosome loss elevated 3-fold relative to wt and to 56-fold in a tid3 dam1 double mutant PMID:22851650
- NHP10: null, homozygous diploid, loss of heterozygosity at the MET15 locus increased 2-6 fold, but not changed at MAT or SAM2 loci PMID:18562670
- NOP8: conditional, large-scale survey, gross-chromosomal rearrangement (GCR) assay | semi-permissiv, indicative of chromosome instability (CIN); metascore not determined PMID:21552543
- NPA3: overexpression, classical genetics, premature sister chromatid segregation PMID:21532343
- NPT1: null, homozygous diploid, loss of heterozygosity at the MET15 locus increased 6-20 fold, but not changed at MAT or SAM2 loci PMID:18562670
- NSE1 (Smc5-Smc6 complex subunit NSE1): conditional, large-scale survey, a-like faker (ALF) assay | semi-permissive temperature, indicative of chromosome instability (CIN); metascore weak (multiple hit) PMID:21552543
- NSE3: conditional, classical genetics, a-like faker (ALF) assay | elevated temperature (30 °C - 37 , indicative of chromosome instability (CIN) PMID:18439903; conditional, homozygous diploid, diploid bimater (BiM) assay | elevated temperature (37°C), indicative of chromosome instability (CIN) PMID:18439903
- NSE4: conditional, classical genetics, a-like faker (ALF) assay | elevated temperature (30 °C - 37 , indicative of chromosome instability (CIN); metascore weak (single hit) PMID:18439903; conditional, homozygous diploid, diploid bimater (BiM) assay | elevated temperature (37°C), indicative of chromosome instability (CIN) PMID:18439903; conditional, large-scale survey, gross-chromosomal rearrangement (GCR) assay | semi-permissiv, indicative of chromosome instability (CIN); metascore weak (multiple hit) PMID:21552543
- NSE5: conditional, homozygous diploid, diploid bimater (BiM) assay | elevated temperature (37°C), indicative of chromosome instability (CIN) PMID:18439903; conditional, large-scale survey, a-like faker (ALF) assay | semi-permissive temperature, indicative of chromosome instability (CIN); metascore strong (multiple hit) PMID:21552543
- NSL1 (MIND complex subunit NSL1): conditional, large-scale survey, gross-chromosomal rearrangement (GCR) assay | semi-permissiv, indicative of chromosome instability (CIN); metascore strong (multiple hit) PMID:21552543
- NTF2: conditional, large-scale survey, a-like faker (ALF) assay | semi-permissive temperature, indicative of chromosome instability (CIN); metascore not determined PMID:21552543
- NUF2: conditional, homozygous diploid, semi-permissive temperature (30°C), 10-30-fold increase in the ability to mate as Mata or Matα cells, indicting an increased loss of chr PMID:8188751
- NUP120: null, classical genetics, a-like faker (ALF) assay, indicative of chromosome instability (CIN); high confidence set; 2- to 80-fold increase relative to  PMID:17360454
- NUP133: null, classical genetics, a-like faker (ALF) assay, indicative of chromosome instability (CIN); high confidence set; 2- to 80-fold increase relative to  PMID:17360454; null, homozygous diploid, loss of heterozygosity at the SAM2 locus increased 20-fold or greater, at MET15 increased 2-6 fold,  PMID:18562670
- NUP84: null, homozygous diploid, loss of heterozygosity at the SAM2 locus increased 20-fold or greater, at MET15 increased 6-20 fold, PMID:18562670
- NUP85: conditional, large-scale survey, a-like faker (ALF) assay | semi-permissive temperature, indicative of chromosome instability (CIN); metascore weak (multiple hit) PMID:21552543
- OMA1: null, classical genetics, a-like faker (ALF) assay, indicative of chromosome instability (CIN); high confidence set; 2- to 80-fold increase relative to  PMID:17360454; null, homozygous diploid, diploid bimater (BiM) assay, indicative of chromosome instability (CIN); high confidence set; 2-fold increase over wildtype PMID:17360454
- ORC1: conditional, large-scale survey, a-like faker (ALF) assay | semi-permissive temperature, indicative of chromosome instability (CIN); metascore strong (multiple hit) PMID:21552543
- ORC2: conditional, large-scale survey, gross-chromosomal rearrangement (GCR) assay | semi-permissiv, indicative of chromosome instability (CIN); metascore weak (multiple hit); similar results with orc2 PMID:21552543
- ORC3: conditional, large-scale survey, gross-chromosomal rearrangement (GCR) assay | semi-permissiv, indicative of chromosome instability (CIN); metascore not determined PMID:21552543
- ORC4: conditional, large-scale survey, a-like faker (ALF) assay | semi-permissive temperature, indicative of chromosome instability (CIN); metascore not determined PMID:21552543
- ORC6: conditional, large-scale survey, a-like faker (ALF) assay | semi-permissive temperature, indicative of chromosome instability (CIN); metascore strong (multiple hit) PMID:21552543; reduction of function, systematic mutation set, gross-chromosomal rearrangement (GCR) assay, indicative of chromosome instability (CIN); metascore strong (multiple hit) PMID:21552543
- PAC10: null, homozygous diploid, diploid bimater (BiM) assay, increased frequency of mitotic chromosome loss PMID:16157669; null, classical genetics, a-like faker (ALF) assay, indicative of chromosome instability (CIN); high confidence set; 2- to 80-fold increase relative to  PMID:17360454; null, homozygous diploid, diploid bimater (BiM) assay, indicative of chromosome instability (CIN); high confidence set; 2-fold increase over wildtype PMID:17360454
- PAC2: null, homozygous diploid, diploid bimater (BiM) assay, increased frequency of mitotic chromosome loss PMID:16157669
- PAP2: null, homozygous diploid, diploid bimater (BiM) assay, increased frequency of mitotic chromosome loss PMID:16157669
- PFD1: null, homozygous diploid, diploid bimater (BiM) assay, increased frequency of mitotic chromosome loss PMID:16157669
- PFY1: conditional, large-scale survey, gross-chromosomal rearrangement (GCR) assay | semi-permissiv, indicative of chromosome instability (CIN); metascore weak (multiple hit) PMID:21552543
- PGD1: null, classical genetics, defective telomere localization to the nuclear periphery; during both G1 and S phases PMID:19001125
- PGK1: reduction of function, systematic mutation set, gross-chromosomal rearrangement (GCR) assay, indicative of chromosome instability (CIN); metascore strong (single hit) PMID:21552543
- PHO85: null, homozygous diploid, diploid bimater (BiM) assay, increased frequency of mitotic chromosome loss PMID:16157669
- POL1: conditional, homozygous diploid, permissive temperature (32°C), increased frequency of chromosome loss indicative of chromosome instability (CIN) PMID:3894160; conditional, classical genetics, semi-permissive temperature (30°C), severe minichromosome maintenance defect; no ARS specificity with similar loss/generation for ARS1 a PMID:1421579; conditional, large-scale survey, gross-chromosomal rearrangement (GCR) assay | semi-permissiv, indicative of chromosome instability (CIN); metascore strong (multiple hit); similar results with po PMID:21552543
